Organism: Mus musculus
Source: TFLink, small- and large-scale evidence (part 1 of 2)

Targets (6022):
1700001O22Rik, 1810010H24Rik, 1810062G17Rik, 2010109A12Rik, 2010315B03Rik, 2310033P09Rik, 2310057M21Rik, 2410002F23Rik, 2510039O18Rik, 2610318N02Rik, 2810021J22Rik, 2810408A11Rik, 3110001I22Rik, 4833439L19Rik, 4930524J08Rik, 4931422A03Rik, 4933424G06Rik, 4933427D14Rik, 6430548M08Rik, 9530068E07Rik, A130057D12Rik, A330017A19Rik, A4galt, A730061H03Rik, A930002H24Rik,
A930003A15Rik, A930033H14Rik, AA474408, Aacs, Aars1, Aarsd1, Aasdhppt, Aatf, AB124611, Abca1, Abca7, Abca9, Abcb4, Abcb6, Abcb8, Abcb9, Abcc1, Abcc10, Abcd1, Abcd3, Abcd4, Abce1, Abcf1, Abcf2, Abcf3,
Abcg2, Abhd10, Abhd11, Abhd12, Abhd16a, Abhd17a, Abhd4, Abhd5, Abhd6, Abi1, Abitram, Abl2, Abraxas2, Abtb1, Abtb2, Abtb3, Acaa1a, Acaa2, Acaca, Acad10, Acad12, Acad8, Acad9, Acadm, Acads,
Acadvl, Acap2, Acat1, Acat2, Acbd3, Acbd4, Acbd5, Acbd7, Acd, Acer2, Acer3, Acin1, Ackr3, Acly, Acmsd, Aco1, Acot13, Acot2, Acot7, Acot8, Acot9, Acox1, Acp1, Acp6, Acsl1,
Acsl3, Acsl4, Actb, Actg1, Actn3, Actn4, Actr10, Actr1a, Actr1b, Actr2, Actr3, Acvr1b, Acy3, Acyp1, Ada, Adam10, Adam17, Adam8, Adam9, Adamts3, Adar, Adat1, Adat2, Adat3, Adck2,
Adck5, Adcy9, Add1, Add2, Add3, Adgrg1, Adh5, Adipor1, Adipor2, Adm, Adm2, Adnp, Adnp2, Adpgk, Adprh, Adprm, Adrb2, Adsl, Adss1, Adss2, Aen, Aff1, Aff4, Afg2a, Afg3l1,
Afg3l2, Afmid, Agap3, Agbl3, Agfg1, Agfg2, Aggf1, Agk, Ago1, Ago3, Agpat1, Agpat2, Agpat3, Agpat4, Agpat5, Agps, Agtpbp1, Agtr1a, Ahctf1, Ahcy, Ahcyl1, Ahcyl2, Ahi1, Ahsa1, Ahsa2,
Aim2, Aimp2, Aip, Ak3, Ak6, Akap1, Akap10, Akap13, Akap17b, Akap8, Akap8l, Akap9, Akirin1, Akirin2, Akna, Akr1a1, Akr1e1, Akr7a5, Akt1, Alas1, Alcam, Aldh16a1, Aldh18a1, Aldh2, Aldh3a2,
Aldh4a1, Aldh9a1, Aldoa, Aldoc, Alg1, Alg10, Alg11, Alg12, Alg13, Alg14, Alg2, Alg3, Alg5, Alg6, Alg8, Alg9, Alkbh1, Alkbh5, Alkbh6, Alkbh7, Alox5ap, Alpl, Als2, Alyref, Alyref2,
Amacr, Amd1, Amdhd1, Amdhd2, Amigo2, Amigo3, Ammecr1, Ammecr1l, Amn1, Ampd2, Amz2, Anapc1, Anapc10, Anapc11, Anapc16, Anapc2, Anapc4, Anapc5, Anapc7, Angel2, Angptl4, Ank2, Ankfy1, Ankhd1, Ankib1,
Ankle2, Ankmy2, Ankra2, Ankrd10, Ankrd12, Ankrd13a, Ankrd13c, Ankrd16, Ankrd17, Ankrd24, Ankrd26, Ankrd27, Ankrd33b, Ankrd37, Ankrd39, Ankrd46, Ankrd52, Ankrd9, Ankzf1, Anln, Ano6, Anp32a, Anp32b, Anpep, Antkmt,
Anxa11, Anxa2, Anxa4, Anxa5, Anxa6, Ap1ar, Ap1b1, Ap1s2, Ap1s3, Ap2a2, Ap2b1, Ap4b1, Ap4m1, Ap5b1, Ap5z1, Apaf1, Apba3, Apbb3, Apc, Apc2, Apeh, Aph1a, Apip, Aplp2, Apobec1,
Apobec3, Apool, App, Appbp2, Appl1, Aprt, Aptx, Aqp1, Aqp11, Aqr, Araf, Arap1, Arb2a, Arf1, Arf2, Arf4, Arf6, Arfgap1, Arfgap2, Arfgef2, Arfrp1, Arglu1, Arhgap1, Arhgap10, Arhgap12,
Arhgap17, Arhgap18, Arhgap19, Arhgap21, Arhgap23, Arhgap25, Arhgap26, Arhgap27, Arhgap29, Arhgap30, Arhgap35, Arhgap45, Arhgap6, Arhgdib, Arhgef10, Arhgef11, Arhgef2, Arhgef39, Arhgef4, Arid1a, Arid3b, Arid4a, Arid4b, Arid5a, Arih1,
Arih2, Arl13b, Arl14ep, Arl15, Arl16, Arl2bp, Arl3, Arl4a, Arl4c, Arl4d, Arl5b, Arl6ip1, Arl6ip4, Arl6ip6, Arl8b, Armc1, Armc10, Armc6, Armc7, Armc8, Armc9, Armcx2, Armcx5, Arnt, Arpc1a,
Arpc1b, Arpc2, Arpc3, Arpc4, Arpc5l, Arpp19, Arrb1, Arrb2, Arrdc1, Arrdc3, Arsa, Arsg, Arvcf, As3mt, Asah1, Asap1, Asb1, Asb3, Asb6, Asb8, Ascc1, Ascc3, Asf1a, Asf1b, Ash1l,
Ash2l, Asl, Asnsd1, Asph, Aspscr1, Asrgl1, Asxl2, Atad1, Atad2, Atad2b, Atad3a, Atad5, Atat1, Atf1, Atf2, Atf3, Atf4, Atf5, Atf6, Atf7, Atg10, Atg101, Atg13, Atg16l1, Atg16l2,
Atg2a, Atg4b, Atg4d, Atg5, Atg9a, Atic, Atl1, Atl2, Atm, Atmin, Atn1, Atosb, Atox1, Atp10d, Atp11b, Atp11c, Atp13a1, Atp13a2, Atp13a3, Atp1a1, Atp1b2, Atp1b3, Atp23, Atp2a2, Atp2a3,
Atp2b1, Atp2c1, Atp5f1a, Atp5f1b, Atp5f1c, Atp5f1d, Atp5f1e, Atp5if1, Atp5mc1, Atp5mc3, Atp5mf, Atp5mg, Atp5mk, Atp5pd, Atp5pf, Atp5po, Atp6ap1, Atp6ap2, Atp6v0a2, Atp6v0b, Atp6v0c, Atp6v0d1, Atp6v0e, Atp6v1b2, Atp6v1e1,
Atp6v1g2, Atp7a, Atp7b, Atp8a1, Atp8b3, Atp9b, Atpsckmt, Atraid, Atrip, Atrn, Atrnl1, Atrx, Atxn10, Atxn2, Atxn2l, Atxn7, Atxn7l1, Atxn7l2, Atxn7l3, AU040320, Auh, Aurka, Aurkb, Avil, Avl9,
Avpi1, Axin1, Axin2, AY074887, Azin1, B230217C12Rik, B230307C23Rik, B2m, B3galnt2, B3galt6, B3gat3, B4galt1, B4galt3, B4galt7, B9d2, Babam2, Bacc1, Bach1, Bad, Bag1, Bag2, Bag3, Bag4, Bag5, Bahd1,
Baiap2, Bak1, Bambi, Banf1, Bank1, Bap1, Bard1, Bax, Baz1a, Baz1b, Baz2b, Bbc3, Bbip1, Bbof1, Bbs10, Bbs4, Bbs5, Bbx, BC025920, BC049762, Bcam, Bcap29, Bcap31, Bcas3, Bccip,
Bcdin3d, Bckdhb, Bcl10, Bcl11a, Bcl2l11, Bcl2l12, Bcl2l13, Bcl2l2, Bcl3, Bcl7b, Bcl9, Bcor, Bcs1l, Bdp1, Becn1, Bend6, Bet1l, Bfar, Bhlhe40, Bicdl1, Bid, Bik, Bin2, Bin3, Birc2,
Birc3, Birc5, Birc6, Bivm, Blcap, Blmh, Blnk, Bloc1s2, Bloc1s3, Bloc1s4, Bloc1s5, Bloc1s6, Bltp1, Bltp3a, Bltp3b, Blvra, Blvrb, Bmal2, Bmp2k, Bmpr2, Bms1, Bnip2, Bnip3, Bnip3l, Bod1,
Bod1l, Bola1, Bola2, Bola3, Bop1, Bora, Bpgm, Bphl, Bpnt1, Bpnt2, Bptf, Brap, Brat1, Brca1, Brca2, Brcc3, Brd1, Brd10, Brd2, Brd3, Brd4, Brd8, Bri3bp, Brip1, Brix1,
Brpf3, Brwd1, Brwd3, Bscl2, Bsdc1, Bsg, Bsnd, Bst2, Btaf1, Btbd1, Btbd10, Btbd2, Btbd6, Btbd7, Btbd9, Btf3, Btf3l4, Btg1, Btg2, Btg3, Btk, Btrc, Bub1, Bub3, Bud13,
Bud23, Bud31, Bzw1, Bzw2, C1d, C1qbp, C2cd2l, Ca1, Ca12, Ca2, Ca7, Ca9, Caap1, Cab39, Cab39l, Cabin1, Cabyr, Cacfd1, Cacnb1, Cactin, Cacul1, Cacybp, Cad, Calm1, Calm2,
Calm3, Calr, Calu, Camk1d, Camk2g, Camk2n2, Caml, Camsap1, Camsap2, Camta2, Cand1, Cant1, Canx, Cap1, Capn1, Capn10, Capn15, Capn2, Capn7, Caprin1, Caprin2, Capza1, Capza2, Capzb, Card19,
Carf, Carhsp1, Cars1, Cars2, Casc3, Casd1, Casp3, Casp8ap2, Casp9, Cat, Catsper2, Cbarp, Cbfa2t3, Cbl, Cbll1, Cbln3, Cbr1, Cbr3, Cbs, Cbx1, Cbx4, Cbx5, Cbx6, Cbx8, Cby1,
Cc2d1b, Ccar1, Ccdc117, Ccdc12, Ccdc127, Ccdc134, Ccdc137, Ccdc138, Ccdc15, Ccdc157, Ccdc159, Ccdc163, Ccdc17, Ccdc171, Ccdc18, Ccdc186, Ccdc22, Ccdc25, Ccdc28b, Ccdc32, Ccdc34, Ccdc38, Ccdc40, Ccdc43, Ccdc47,
Ccdc51, Ccdc59, Ccdc61, Ccdc62, Ccdc66, Ccdc71, Ccdc73, Ccdc77, Ccdc85b, Ccdc86, Ccdc88a, Ccdc88b, Ccdc92, Ccdc93, Ccdc97, Ccdc9b, Ccl22, Ccl25, Ccm2, Ccna2, Ccnb1, Ccnb2, Ccnc, Ccnd2, Ccnd3,
Ccndbp1, Ccne1, Ccne2, Ccnf, Ccng1, Ccng2, Ccni, Ccnj, Ccnl1, Ccnl2, Ccnq, Ccnt1, Ccnt2, Ccnyl1, Ccr7, Ccsap, Ccser2, Cct2, Cct3, Cct4, Cct5, Cct6b, Cct8, Cd151, Cd164,
Cd19, Cd24a, Cd274, Cd2ap, Cd37, Cd40, Cd44, Cd46, Cd47, Cd48, Cd5, Cd55, Cd69, Cd74, Cd79b, Cd81, Cd82, Cd83, Cdan1, Cdc123, Cdc14a, Cdc16, Cdc20, Cdc23, Cdc25a,
Cdc25b, Cdc25c, Cdc26, Cdc27, Cdc34, Cdc37, Cdc37l1, Cdc40, Cdc42, Cdc42bpb, Cdc42ep3, Cdc42ep4, Cdc42se1, Cdc42se2, Cdc45, Cdc50a, Cdc6, Cdc7, Cdc73, Cdca2, Cdca3, Cdca4, Cdh24, Cdk1, Cdk10,
Cdk11b, Cdk12, Cdk13, Cdk14, Cdk16, Cdk19, Cdk2, Cdk2ap2, Cdk5, Cdk5rap1, Cdk7, Cdk8, Cdkl3, Cdkl5, Cdkn1a, Cdkn1b, Cdkn1c, Cdkn2aip, Cdkn2d, Cdnf, Cdr2, Cdv3, Cebpa, Cebpb, Cebpg,
Cebpz, Cebpzos, Cecr2, Celf1, Cenatac, Cenpa, Cenpc1, Cenpe, Cenpf, Cenph, Cenpi, Cenpl, Cenpn, Cenpo, Cenpp, Cenpt, Cenpv, Cenpx, Cep192, Cep20, Cep250, Cep295, Cep350, Cep55, Cep57,
Cep68, Cep76, Cep78, Cep83, Cep85, Cep85l, Cep95, Cept1, Cerkl, Cers2, Cers4, Cers5, Cert1, Ces2g, Cetn2, Cfap126, Cfap210, Cfap410, Cfap52, Cfap97, Cfl1, Cggbp1, Cgrrf1, Chac1, Chac2,
Chchd1, Chchd2, Chchd7, Chd1, Chd1l, Chd2, Chd4, Chek1, Cherp, Chfr, Chic2, Chid1, Chka, Chkb, Chmp2a, Chmp3, Chmp5, Chmp6, Chmp7, Chordc1, Chpf2, Chrac1, Chst12, Chtf18, Chtf8,
Chtop, Chuk, Ciao1, Ciapin1, Ciart, Cib1, Cib2, Cic, Cilk1, Cimip2a, Cip2a, Cipc, Cirbp, Cirsr, Cisd2, Cit, Cited2, Cited4, Ciz1, Ckap2, Ckap2l, Ckap5, Cklf, Cks1b, Cks2,
Clasp1, Clasrp, Clba1, Clcc1, Clcn3, Clcn5, Clcn6, Cldnd1, Clec2d, Clhc1, Clic1, Clic4, Clint1, Clip1, Clk1, Clk2, Clk4, Cln5, Cln6, Cln8, Clp1, Clpp, Clptm1, Clptm1l, Clpx,
Clspn, Clstn3, Clta, Cltc, Cluh, Cmas, Cmc2, Cmc4, Cmip, Cmpk1, Cmtm8, Cmtr1, Cnbd2, Cnbp, Cnep1r1, Cnih4, Cnnm2, Cnnm3, Cnnm4, Cnot1, Cnot11, Cnot3, Cnot4, Cnot6, Cnot6l,
Cnot7, Cnot8, Cnp, Cnpy3, Cnr2, Cnst, Cntrl, Cntrob, Coa4, Coa5, Coa6, Coa7, Coa8, Coasy, Cog2, Cog3, Cog6, Coil, Commd1, Commd1b, Commd2, Commd3, Commd5, Commd7, Commd8,
Comt, Comtd1, Cop1, Copa, Copb1, Copb2, Copg1, Cops3, Cops4, Cops6, Cops7b, Cops8, Cops9, Coq2, Coq6, Coq7, Coq9, Coro1a, Coro1c, Coro7, Cotl1, Cox10, Cox11, Cox14, Cox15,
Cox16, Cox17, Cox18, Cox19, Cox20, Cox4i1, Cox5a, Cox6a1, Cox6b2, Cox7a1, Cox7a2, Coxfa4, Coxfa4l2, Cpeb2, Cpeb3, Cplane1, Cpne1, Cpsf4, Cpsf6, Cpsf7, Cpt2, Cptp, Cr1l, Crat, Crcp,
Creb1, Creb3l2, Crebl2, Crebrf, Crebzf, Creg1, Creld1, Creld2, Crem, Crim1, Crip1, Cript, Crk, Crkl, Crlf3, Crls1, Crmp1, Crocc, Crot, Crtap, Crtc1, Crtc3, Cry1, Cry2, Cryl1,
Cryzl1, Cryzl2, Cs, Csde1, Cse1l, Csf2rb, Csgalnact2, Csk, Csnk1a1, Csnk1d, Csnk2a1, Cspp1, Csrnp2, Csrp2, Cst3, Cstad, Cstb, Cstf1, Cstf2, Cstf3, Ctbp2, Ctbs, Ctc1, Ctcf, Ctdnep1,
Ctdp1, Ctdsp2, Ctdspl, Ctdspl2, Cth, Ctnna1, Ctnnb1, Ctnnbl1, Ctnnd1, Ctns, Ctps1, Ctps2, Ctr9, Ctsc, Ctsd, Ctse, Ctsl, Ctsz, Cul3, Cul4a, Cul4b, Cul5, Cul7, Cuta, Cutc,
Cux1, Cwc15, Cwf19l2, Cxcr4, Cyb561, Cyb561a3, Cyb561d2, Cyb5a, Cyb5d2, Cyb5r1, Cyb5rl, Cyba, Cybc1, Cyc1, Cycs, Cyfip1, Cyfip2, Cyp20a1, Cyp4f13, Cyren, Cyria, Cyrib, Cyth1, Cyth3, Czib,
D16Ertd472e, D17H6S53E, D2hgdh, D3Ertd751e, D5Ertd579e, D630036H23Rik, D8Ertd738e, Daam1, Dad1, Daglb, Dap3, Dapk3, Dapp1, Dars1, Dars2, Dazap1, Dazap2, Dbf4, Dbi, Dbil5, Dbnl, Dbp, Dbr1, Dbt, Dcaf10,
Dcaf11, Dcaf12, Dcaf13, Dcaf15, Dcaf17, Dcaf5, Dcaf6, Dcaf7, Dcaf8, Dcakd, Dcbld1, Dclre1b, Dcp2, Dcph1, Dctn2, Dctn3, Dctn4, Dctn6, Dcun1d5, Ddb1, Ddb2, Ddhd1, Ddhd2, Ddi2, Ddias,
Ddit3, Ddit4, Ddost, Ddrgk1, Ddt, Ddx10, Ddx11, Ddx19a, Ddx27, Ddx39a, Ddx39b, Ddx3x, Ddx3y, Ddx42, Ddx46, Ddx50, Ddx51, Ddx54, Ddx55, Ddx56, Ddx59, Deaf1, Decr1, Dedd2, Degs1,
Dele1, Dennd10, Dennd1a, Dennd1c, Dennd2c, Dennd4a, Dennd4b, Dennd5a, Dennd6a, Denr, Depdc1a, Depdc1b, Depdc5, Depdc7, Dera, Derl1, Derl2, Derpc, Desi1, Desi2, Dexi, Dgat1, Dgat2, Dgcr2, Dgcr6,
Dgcr8, Dgkd, Dgke, Dgkq, Dgkz, Dglucy, Dguok, Dhcr24, Dhcr7, Dhdh, Dhps, Dhrs11, Dhrs13, Dhrs3, Dhrs7, Dhx15, Dhx30, Dhx33, Dhx37, Dhx58, Dhx9, Diablo, Diaph1, Dido1, Dimt1,
Dipk2a, Dis3, Dis3l, Disp1, Dkc1, Dld, Dlst, Dmac1, Dmac2l, Dmtf1, Dmwd, Dmxl1, Dna2, Dnaaf19, Dnai1, Dnai4, Dnai7, Dnaja1, Dnaja2, Dnaja3, Dnaja4, Dnajb1, Dnajb11, Dnajb13, Dnajb14,
Dnajb2, Dnajb4, Dnajb6, Dnajb9, Dnajc1, Dnajc13, Dnajc14, Dnajc18, Dnajc19, Dnajc21, Dnajc25, Dnajc27, Dnajc3, Dnajc30, Dnajc4, Dnajc5, Dnajc9, Dnal4, Dnali1, Dnase2a, Dnm1l, Dnm2, Dnmt1, Dnph1, Dnttip1,
Dnttip2, Dock2, Dock6, Dock9, Dok1, Dok2, Dolk, Donson, Dop1a, Dop1b, Dot1l, Dpf2, Dph1, Dph2, Dph5, Dph7, Dpm1, Dpm2, Dpm3, Dpp3, Dpp8, Dpy19l1, Dpy19l4, Dpy30, Dpysl2,
Dr1, Dram2, Drc10, Drg1, Drg2, Dscc1, Dsn1, Dtd2, Dtwd1, Dtwd2, Dtx2, Dtx3l, Dtymk, Dus1l, Dusp1, Dusp11, Dusp12, Dusp14, Dusp19, Dusp2, Dusp4, Dusp5, Dusp6, Dut, Dvl2,
Dvl3, Dxo, Dync1h1, Dync1li1, Dync2h1, Dync2i1, Dynll1, Dynll2, Dynlrb1, Dynlt1, Dyrk2, Dyrk3, Dzip3, E130208F15Rik, E2f1, E2f2, E2f3, E2f4, E2f5, E2f7, Eaf1, Eapp, Ebp, Ebpl, Ece1,
Ece2, Ecel1, Echdc1, Eci1, Ecpas, Ecsit, Ect2, Eda, Edc4, Edem1, Edem2, Edem3, Edf1, Eea1, Eed, Eef1a1, Eef1akmt1, Eef1akmt2, Eef1akmt4, Eef1b2, Eef1d, Eef1e1, Eef1g, Eef2, Eefsec,
Eeig1, Efcab11, Efcab14, Efcab9, Efemp2, Efhd2, Efnb1, Efr3a, Eftud2, Egf, Egfl7, Egln1, Egln3, Egr1, Ehbp1l1, Ehd4, Ehhadh, Ehmt1, Ei24, Eid1, Eif1, Eif1a, Eif1ad, Eif1ax, Eif1b,
Eif2a, Eif2ak1, Eif2ak3, Eif2b1, Eif2b4, Eif2b5, Eif2d, Eif2s3y, Eif3a, Eif3b, Eif3c, Eif3d, Eif3g, Eif3i, Eif3j1, Eif3k, Eif3l, Eif3m, Eif4a1, Eif4a2, Eif4a3, Eif4e, Eif4e2, Eif4ebp1, Eif4ebp2,
Eif4enif1, Eif4g1, Eif4g2, Eif4g3, Eif4h, Eif5, Eif5a, Eif5b, Eif6, Elac1, Elac2, Elavl1, Elf1, Elf2, Elf3, Elf4, Elk1, Elk4, Ell, Ell2, Ell3, Elmo2, Elmod2, Elmod3, Eloa,
Eloc, Elof1, Elovl1, Elovl5, Elovl7, Elp1, Elp2, Elp3, Elp5, Elp6, Emc1, Emc10, Emc4, Emc6, Emc8, Emc9, Emd, Eme1, Emg1, Eml2, Eml4, Emsy, Enc1, Endog, Endov,
Engase, Enkur, Enoph1, Enox2, Ensa, Entpd5, Entpd6, Entpd7, Entr1, Entrep3, Eny2, Ep300, Ep400, Epb41, Epb41l2, Epb41l5, Epc1, Epm2aip1, Epn1, Epn2, Epo, Eprs1, Eps15, Eps15l1, Eral1,
Erbin, Ercc3, Ercc4, Ercc5, Ercc6, Ergic1, Ergic2, Erh, Erlec1, Erlin1, Ermap, Ermp1, Ern1, Ero1a, Ero1b, Erp29, Errfi1, Esco1, Esco2, Esd, Espl1, Espn, Esyt1, Esyt2, Etaa1,
Etf1, Etfb, Etfdh, Etfrf1, Etnk1, Ets1, Etv4, Etv5, Eva1c, Evi2b, Evi5, Ewsr1, Exo5, Exoc2, Exoc3, Exoc6, Exoc6b, Exoc7, Exoc8, Exog, Exosc3, Exosc7, Exosc8, Ext1, Extl2,
Extl3, Eya3, Ezh2, Ezr, F2r, F8, F8a, Faah, Faap100, Faap20, Fabp5, Fads2, Fads6, Faf1, Fahd1, Faim, Fam107b, Fam114a2, Fam117a, Fam117b, Fam120a, Fam120b, Fam120c, Fam133b, Fam13b,
Fam161a, Fam161b, Fam162a, Fam168b, Fam174c, Fam193a, Fam204a, Fam216a, Fam219a, Fam219b, Fam220a, Fam222b, Fam227a, Fam227b, Fam241a, Fam3a, Fam3c, Fam43a, Fam50a, Fam53a, Fam53c, Fam72a, Fam76b, Fam89b, Fam8a1,
Fam98a, Fanca, Fancb, Fancc, Fance, Fancf, Fancm, Far1, Farp2, Farsa, Fas, Fasn, Fastk, Fastkd3, Fastkd5, Fau, Fbh1, Fbrsl1, Fbxl13, Fbxl18, Fbxl20, Fbxl3, Fbxl4, Fbxl5, Fbxl8,
Fbxl9, Fbxo10, Fbxo11, Fbxo21, Fbxo22, Fbxo24, Fbxo28, Fbxo3, Fbxo30, Fbxo33, Fbxo34, Fbxo38, Fbxo45, Fbxo46, Fbxo47, Fbxo48, Fbxo5, Fbxo6, Fbxo9, Fbxw11, Fbxw4, Fbxw7, Fcho1, Fchsd1, Fchsd2,
Fdft1, Fdx2, Fdxacb1, Fdxr, Fech, Fem1b, Fem1c, Fermt3, Ferry3, Fgf15, Fgfbp3, Fgfr1op2, Fgfr2, Fgfr3, Fgl2, Fh1, Fhip2a, Fhl3, Fhl4, Fibp, Ficd, Fignl1, Fip1l1, Fis1, Fkbp14,
Fkbp15, Fkbp1a, Fkbp1b, Fkbp2, Fkbp3, Fkbp4, Fkbp5, Fkbp7, Fktn, Flcn, Flii, Flna, Flnb, Flot1, Flot2, Flvcr1, Fmo5, Fmr1, Fn3krp, Fnbp1, Fnbp4, Fnip1, Fnip2, Focad, Fos,
Foxa3, Foxc2, Foxj3, Foxm1, Foxo1, Foxo3, Foxo4, Foxp1, Foxp4, Foxred1, Fpgs, Fra10ac1, Frat1, Frat2, Frg1, Frg2f1, Frmd4a, Frmd6, Frmd8, Frrs1, Frs2, Frs3, Fry, Fryl, Fscn1,
Fth1, Ftl1, Ftsj1, Ftsj3, Fubp1, Fuca1, Fuca2, Fundc2, Fus, Fut8, Fxr1, Fyco1, Fyn, Fzd5, Fzd7, Fzd9, Fzr1, G2e3, G3bp1, G3bp2, G6pc3, G6pdx, Gaa, Gabpa, Gabpb1,
Gabpb2, Gadd45a, Gadd45b, Gadd45g, Gak, Gale, Galk1, Galnt10, Galnt2, Galt, Ganab, Ganc, Gapdh, Gapvd1, Garem1, Garin5a, Garre1, Gars1, Gart, Gas2, Gata1, Gatad2a, Gatad2b, Gatd1, Gatd3a,
Gatm, Gba2, Gca, Gcc2, Gcfc2, Gch1, Gclc, Gclm, Gcn1, Gcsh, Gdf9, Gdi1, Gdpd1, Gdpgp1, Gem, Gemin2, Gemin4, Gemin5, Gemin6, Gemin7, Gen1, Get4, Gfer, Gfi1b, Gfm2,
Gfpt1, Gfpt2, Gga2, Gga3, Ggct, Ggcx, Ggnbp1, Ggnbp2, Ggps1, Ggta1, Ghitm, Gigyf2, Gimap1, Gimap5, Ginm1, Gins1, Gipc1, Git1, Git2, Gk, Gk5, Gkap1, Gla, Glb1l, Glcci1,
Glce, Gle1, Glg1, Glipr1, Glmn, Glmp, Glo1, Glod4, Glrx, Glrx3, Glrx5, Gls, Gls2, Glt8d1, Glud1, Glul, Glyr1, Gm10382, Gm10644, Gm10840, Gm10941, Gm13283, Gm16253, Gm17324, Gm20422,
Gm20441, Gm20449, Gm20479, Gm20503, Gm20518, Gm20521, Gm20532, Gm20661, Gm20708, Gm21992, Gm27021, Gm27029, Gm28036, Gm28042, Gm28043, Gm28047, Gm28051, Gm28539, Gm28557, Gm28778, Gm29394, Gm29427, Gm29609, Gm2a, Gm37988,
Gm42878, Gm43552, Gm49342, Gm49486, Gm5113, Gm5447, Gm5464, Gm5475, Gm5617, Gm6034, Gm6658, Gm7008, Gm9903, Gm9949, Gm9958, Gmcl1, Gmds, Gmeb2, Gmfb, Gmip, Gmnn, Gmppa, Gmppb, Gmps, Gna11,
Gnai2, Gnaq, Gnas, Gnat2, Gnb1l, Gnb2, Gnb4, Gne, Gng10, Gng5, Gng7, Gnl2, Gnl3, Gnl3l, Gnpat, Gnpnat1, Golga1, Golga2, Golga3, Golga7, Golm1, Golph3, Golph3l, Gon7, Gorasp1,
Gorasp2, Gosr2, Got1, Gp5, Gpalpp1, Gpam, Gpat4, Gpatch11, Gpatch2, Gpatch2l, Gpatch8, Gpbp1l1, Gpcpd1, Gpi1, Gpn1, Gpn2, Gpn3, Gpr132, Gpr137, Gpr180, Gpr19, Gprasp1, Gps1, Gps2, Gpsm2,
Gpt2, Gpx1, Gpx4, Gramd1c, Gramd2a, Grap, Grb2, Grcc10, Grhl1, Grhpr, Grina, Grk4, Grpel2, Grsf1, Grtp1, Gsk3a, Gsk3b, Gsn, Gspt1, Gss, Gstcd, Gstm5, Gsto1, Gstp1, Gstt3,
Gtf2a1, Gtf2b, Gtf2e1, Gtf2f1, Gtf2h1, Gtf2h3, Gtf2h5, Gtf3a, Gtf3c1, Gtf3c2, Gtf3c6, Gtpbp6, Gtse1, Gucd1, Guf1, Guk1, Gusb, Gxylt1, Gys1, Gzf1, H13, H1f1, H1f2, H1f3, H1f4,
H1f5, H2-Ab1, H2-Eb2, H2-Q4, H2-T22, H2ac1, H2ac10, H2ac11, H2ac12, H2ac13, H2ac15, H2ac18, H2ac20, H2ac21, H2ac22, H2ac23, H2ac25, H2ac4, H2ac6, H2ac7, H2ac8, H2ax, H2az1, H2bc12, H2bc14,
H2bc18, H2bc21, H2bc22, H2bc27, H2bc3, H2bc4, H2bc7, H2bc9, H3-3a, H3c1, H3c2, H4c1, H6pd, Hacd2, Hacd3, Hace1, Hacl1, Hadha, Hadhb, Hagh, Haghl, Harbi1, Hars1, Hars2, Haspin,
Haus1, Haus2, Haus3, Haus4, Haus5, Haus6, Haus8, Hax1, Hbb-bs, Hbegf, Hbs1l, Hccs, Hcls1, Hdac1, Hdac10, Hdac4, Hdac7, Hddc2, Hddc3, Hdgfl2, Hdhd2, Hdhd3, Hdhd5, Hdlbp, Heatr3,
Heatr5b, Hectd4, Heg1, Helb, Hells, Helz, Helz2, Hemk2, Herc1, Herc2, Herc4, Herpud1, Herpud2, Hes6, Hexa, Hexb, Hexd, Hexim1, Hexim2, Hgh1, Hgs, Hgsnat, Hhex, Hibadh, Hibch,
Hic2, Hif1an, Higd1a, Higd2a, Hilpda, Hinfp, Hint1, Hint3, Hipk1, Hira, Hirip3, Hist1h2ap, Hivep1, Hivep3, Hjurp, Hk1, Hk2, Hltf, Hmg20a, Hmga1, Hmgb1, Hmgb2, Hmgb3, Hmgcl, Hmgcr,
Hmgcs1, Hmgn1, Hmgxb3, Hmmr, Hmox1, Hmx2, Hnrnpa0, Hnrnpa1, Hnrnpa3, Hnrnpab, Hnrnpc, Hnrnpd, Hnrnpdl, Hnrnpf, Hnrnph1, Hnrnph2, Hnrnph3, Hnrnpl, Hnrnpll, Hnrnpm, Hnrnpr, Hnrnpu, Hnrnpul2, Homer1, Hook3,
Hopx, Hoxb13, Hp1bp3, Hpf1, Hprt1, Hps1, Hps3, Hps5, Hps6, Hras, Hs2st1, Hsd11b2, Hsd17b10, Hsd17b11, Hsd17b12, Hsd17b7, Hsd17b8, Hsf1, Hsp90aa1, Hsp90ab1, Hsp90b1, Hspa14, Hspa4, Hspa4l, Hspa5,
Hspa8, Hspa9, Hspb6, Hspb9, Hspd1, Hspe1, Hsph1, Huwe1, Hyal1, Hycc1, Hycc2, Hyi, Hyls1, Hyou1, Hypk, Iah1, Iars1, Iba57, Ibtk, Icam1, Ice2, Icmt, Id1, Id2, Id3,
Idh2, Idh3a, Idh3b, Idh3g, Idi1, Idnk, Ier2, Ier3, Ier3ip1, Ier5, Ier5l, Iffo1, Ifi30, Ifi35, Ifi47, Ifih1, Ifitm2, Ifnar1, Ifnar2, Ifngr1, Ifngr2, Ifrd1, Ifrd2, Ift122, Ift172,
Ift20, Ift25, Ift88, Igf2r, Igfbp2, Igfbp4, Ighv1-53, Igkv10-96, Iglc2, Iglj2, Iglj3, Iglj3p, Igtp, Ik, Ikbip, Ikbkb, Ikbkg, Il10, Il10rb, Il16, Il17ra, Il1rap, Il21r, Il2rb, Il4,
Il4i1, Il4ra, Il6st, Il9r, Ilf2, Ilk, Ilkap, Ilrun, Immt, Imp3, Imp4, Impa1, Impa2, Impdh1, Impdh2, Inafm1, Inafm2, Inca1, Incenp, Inf2, Ing1, Ing2, Ing5, Inhbe, Inhca,
Inka1, Inka2, Ino80, Ino80c, Ino80e, Inpp4b, Inpp5a, Inpp5d, Inpp5e, Inpp5f, Inpp5k, Insig1, Insl6, Ints11, Ints12, Ints13, Ints14, Ints2, Ints3, Ints5, Ints6, Ints6l, Ints8, Ip6k1, Ipmk,
Ipo13, Ipo7, Ipo8, Ipp, Ippk, Iqcc, Iqck, Iqgap1, Iqsec1, Irak1bp1, Irak2, Irak4, Irf1, Irf2bp1, Irf2bp2, Irf2bpl, Irf3, Irf4, Irf5, Irf8, Irgm2, Irs2, Isca1, Isca2, Isg20l2,
Isoc1, Isoc2a, Isoc2b, Ist1, Isy1, Isyna1, Itch, Itfg2, Itgal, Itgav, Itgb7, Itm2b, Itpka, Itpkb, Itpkc, Itpr1, Itpr2, Itpripl1, Itpripl2, Itsn1, Ivns1abp, Jade1, Jade2, Jade3, Jak1,
Jak2, Jarid2, Jdp2, Jmjd1c, Jmjd4, Jmjd6, Jmjd7, Jmjd8, Josd1, Jpt1, Jpt2, Jtb, Jun, Junb, Kank2, Kansl1, Kansl1l, Kansl2, Kat14, Kat2a, Kat5, Kat6a, Kat7, Kat8, Katna1,
Katnbl1, Katnip, Kazald1, Kbtbd2, Kbtbd3, Kbtbd4, Kcmf1, Kcnab2, Kcnk5, Kctd10, Kctd12, Kctd13, Kctd18, Kctd2, Kctd20, Kctd3, Kctd5, Kctd9, Kdelr1, Kdelr2, Kdelr3, Kdm1a, Kdm1b, Kdm3a, Kdm4a,
Kdm4b, Kdm4c, Kdm4d, Kdm5a, Kdm5b, Kdm6a, Kdsr, Keap1, Kel, Khdc4, Khdrbs1, Khk, Khnyn, Khsrp, Kiaa0100, Kif11, Kif18b, Kif1b, Kif1c, Kif20a, Kif20b, Kif21b, Kif22, Kif23, Kif2a,
Kifc1, Kifc5b, Kin, Kiss1r, Kiz, Klc1, Klf10, Klf13, Klf16, Klf3, Klf5, Klf7, Klhdc1, Klhdc3, Klhdc8b, Klhl10, Klhl11, Klhl12, Klhl20, Klhl22, Klhl23, Klhl26, Klhl28, Klhl36, Klhl42,
Klhl7, Klhl9, Kmt2a, Kmt5a, Kmt5b, Knop1, Knstrn, Kntc1, Kpna1, Kpna2, Kpna4, Kpna6, Kpnb1, Krcc1, Kri1, Krit1, Ksr1, Ksr2, Kti12, Ktn1, Kxd1, Kyat1, Kyat3, L2hgdh, Lactb2,
Lage3, Lamc1, Lamp2, Lamtor1, Lamtor2, Lamtor3, Lamtor4, Lap3, Laptm4a, Laptm5, Large2, Larp1, Larp1b, Larp4, Larp4b, Las1l, Lasp1, Lat2, Lats1, Lbhd1, Lbr, Lca5l, Lck, Lcmt1, Lcmt2,
Lcor, Lcorl, Ldb1, Ldlr, Ldlrad3, Ldlrap1, Lekr1, Lemd2, Lemd3, Leng1, Leng8, Leo1, Leprot, Letm1, Letm2, Letmd1, Lfng, Lgals1, Lgals3bp, Lgals8, Lgals9, Lgr4, Lias, Lig3, Limd1,
Limd2, Limk2, Lin7b, Lin7c, Lin9, Lipt1, Lipt2, Litaf, Llgl1, Llgl2, Llph, Lman1, Lman2l, Lmbr1l, Lmf1, Lmf2, Lmln, Lmna, Lmnb2, Lmo2, Lmo4, Lmtk2, Lnpep, Lnpk, Lnx2,
Lonp2, Lonrf1, Loxl3, Lpcat1, Lpcat3, Lpin2, Lrba, Lrch3, Lrch4, Lrmda, Lrp10, Lrp11, Lrp6, Lrpap1, Lrr1, Lrrc1, Lrrc20, Lrrc24, Lrrc28, Lrrc3, Lrrc40, Lrrc41, Lrrc42, Lrrc45, Lrrc46,
Lrrc47, Lrrc51, Lrrc56, Lrrc57, Lrrc58, Lrrc59, Lrrc74b, Lrrc75a, Lrrc8b, Lrrc8c, Lrrcc1, Lrrfip1, Lrrfip2, Lrsam1, Lsg1, Lsm1, Lsm10, Lsm12, Lsm14a, Lsm14b, Lsm2, Lsm7, Lsm8, Lta4h, Luc7l,
Luc7l2, Luc7l3, Luzp1, Lxn, Ly6e, Ly96, Lyar, Lyn, Lypla1, Lypla2, Lyrm7, Lyset, Lysmd3, Lyst, Lzic, Lztr1, Lzts3, Macf1, Macir, Macroh2a1, Mad2l1, Mad2l1bp, Mad2l2, Madcam1, Madd,
Maea, Mafk, Maged1, Magoh, Maip1, Mak16, Malt1, Mamdc4, Maml1, Man1a, Man1a2, Man1b1, Man2a1, Man2b1, Man2c1, Manba, Manea, Manf, Map2k1, Map2k2, Map2k3, Map2k4, Map2k7, Map3k12, Map3k14,
Map3k2, Map3k3, Map3k4, Map3k5, Map3k7, Map3k8, Map4, Map4k1, Map4k5, Map7d1, Mapda, Mapk1, Mapk14, Mapk1ip1, Mapk6, Mapk8, Mapk8ip3, Mapkapk2, Mapkapk5, Mapre1, Mapt, Marchf3, Marchf5, Marchf6, Marchf7,
Marcksl1, Marf1, Mark2, Mark3, Mark4, Mars2, Marveld1, Maskbp3, Mast3, Mast4, Mastl, Mat2a, Mat2b, Matr3, Mau2, Mavs, Mbd2, Mbd3, Mbd5, Mbd6, Mblac2, Mbnl1, Mboat1, Mbp, Mbtd1,
Mbtps1, Mcat, Mccc2, Mcee, Mcf2l, Mcfd2, Mcm10, Mcm2, Mcm4, Mcm6, Mcm7, Mcmbp, Mcoln2, Mcph1, Mcrip1, Mcu, Mcur1, Mdh2, Mdm2, Mdp1, Me2, Mea1, Meaf6, Meak7, Mecr,
Med1, Med10, Med12, Med13, Med14, Med15, Med17, Med18, Med21, Med22, Med26, Med28, Med29, Med30, Med31, Med4, Med6, Med7, Med8, Mef2a, Mef2b, Mef2d, Megf9, Meiob, Meis1,
Meis2, Melk, Memo1, Mepce, Mesd, Metap1, Metap1d, Metap2, Metrn, Mettl13, Mettl16, Mettl17, Mettl18, Mettl2, Mettl21a, Mettl22, Mettl23, Mettl25, Mettl25b, Mettl3, Mettl4, Mettl5, Mettl6, Mettl8, Mettl9,
Mex3a, Mex3c, Mex3d, Mfap1a, Mfap1b, Mfap3, Mfng, Mfsd11, Mfsd2a, Mfsd2b, Mgarp, Mgat1, Mgat2, Mgat4a, Mgat4b, Mgat5, Mgll, Mgme1, Mia2, Mia3, Mib1, Mical1, Micall2, Micos13, Micu1,
Micu2, Mid1ip1, Mideas, Midn, Mief1, Mier1, Mif, Mif4gd, Miga2, Mims1, Mims2, Mindy1, Mindy2, Mindy3, Mink1, Minpp1, Mipol1, Mis12, Mis18a, Mitd1, Mix23, Mki67, Mkks, Mkln1, Mknk1,
Mknk2, Mkrn1, Mkrn2, Mlec, Mlf2, Mlh1, Mllt10, Mllt11, Mllt3, Mlx, Mlxip, Mlycd, Mmaa, Mmab, Mmachc, Mmd, Mmgt2, Mms19, Mnat1, Mnmip1, Moap1, Mob1a, Mob1b, Mob2, Mob4,
Mocs1, Mocs3, Mogs, Mon1a, Mon1b, Morc3, Morf4l2, Morn5, Mospd1, Mospd2, Mospd3, Mpc1, Mpc2, Mpdu1, Mpg, Mphosph10, Mphosph6, Mphosph8, Mphosph9, Mpnd, Mpp1, Mpp7, Mpst, Mpv17, Mpz,
Mpzl1, Mre11a, Mreg, Mrfap1, Mri1, Mrm1, Mrm3, Mrnip, Mroh1, Mrpl1, Mrpl10, Mrpl11, Mrpl12, Mrpl13, Mrpl15, Mrpl17, Mrpl18, Mrpl2, Mrpl20, Mrpl22, Mrpl27, Mrpl28, Mrpl30, Mrpl32, Mrpl33,
Mrpl36, Mrpl37, Mrpl38, Mrpl39, Mrpl40, Mrpl41, Mrpl43, Mrpl45, Mrpl47, Mrpl49, Mrpl51, Mrpl53, Mrpl55, Mrpl9, Mrps16, Mrps18a, Mrps18b, Mrps2, Mrps21, Mrps22, Mrps23, Mrps24, Mrps26, Mrps27, Mrps28

Transcription factor: Zmiz1 (zinc finger, MIZ-type containing 1)
